PC(18:3(6Z,9Z,12Z)/15:0)
Homo sapiens, Harmonizome dataset HMDB Metabolites of Enzymes

Link: http://www.hmdb.ca/metabolites/HMDB08165
Set type: metabolite
Association: protein-metabolite associations by manual literature curation
Measurement: association by literature curation

Genes (77):
- ATP10B (ATPase phospholipid transporting 10B (putative))
- ATP8B3 (ATPase phospholipid transporting 8B3)
- PLA2G4D (phospholipase A2 group IVD)
- MOGAT2 (monoacylglycerol O-acyltransferase 2)
- SGMS2 (sphingomyelin synthase 2)
- PLA2G10 (phospholipase A2 group X)
- ATP11B (ATPase phospholipid transporting 11B (putative))
- PLB1 (phospholipase B1)
- CHKA (choline kinase alpha)
- ATP11C (ATPase phospholipid transporting 11C (ATP11C blood group))
- PLA2G6 (phospholipase A2 group VI)
- PLA2G3 (phospholipase A2 group III)
- PITPNA (phosphatidylinositol transfer protein alpha)
- PLD6 (phospholipase D family member 6)
- PLSCR3 (phospholipid scramblase 3)
- PLA2G12A (phospholipase A2 group XIIA)
- PLD3 (phospholipase D family member 3)
- PLA2G4B (phospholipase A2 group IVB)
- PEBP4 (phosphatidylethanolamine binding protein 4)
- PLCD3 (phospholipase C delta 3)
- PLA2G4E (phospholipase A2 group IVE)
- APOA5 (apolipoprotein A5)
- PCYT1B (phosphate cytidylyltransferase 1B, choline)
- LRAT (lecithin retinol acyltransferase)
- ATP8A2 (ATPase phospholipid transporting 8A2)
- ATP10A (ATPase phospholipid transporting 10A (putative))
- CEPT1 (choline/ethanolamine phosphotransferase 1)
- ATP9A (ATPase phospholipid transporting 9A)
- PCYT1A (phosphate cytidylyltransferase 1A, choline)
- ATP10D (ATPase phospholipid transporting 10D (putative))
- PLA2G5 (phospholipase A2 group V)
- PLA2G4C (phospholipase A2 group IVC)
- PEBP1 (phosphatidylethanolamine binding protein 1)
- ATP11A (ATPase phospholipid transporting 11A)
- PLSCR1 (phospholipid scramblase 1)
- PEMT (phosphatidylethanolamine N-methyltransferase)
- PLA2G2F (phospholipase A2 group IIF)
- SGMS1 (sphingomyelin synthase 1)
- PTDSS1 (phosphatidylserine synthase 1)
- PLD4 (phospholipase D family member 4)
- LCAT (lecithin-cholesterol acyltransferase)
- PLA2G2C (phospholipase A2 group IIC)
- LPCAT2 (lysophosphatidylcholine acyltransferase 2)
- PLA2G2D (phospholipase A2 group IID)
- PLA2G12B (phospholipase A2 group XIIB)
- PLD1 (phospholipase D1)
- PLTP (phospholipid transfer protein)
- LPCAT1 (lysophosphatidylcholine acyltransferase 1)
- CLC (Charcot-Leyden crystal galectin)
- PLSCR4 (phospholipid scramblase 4)
- ATP8B1 (ATPase phospholipid transporting 8B1)
- LPCAT3 (lysophosphatidylcholine acyltransferase 3)
- ATP8A1 (ATPase phospholipid transporting 8A1)
- ATP8B2 (ATPase phospholipid transporting 8B2)
- ABCB4 (ATP binding cassette subfamily B member 4)
- PCTP (phosphatidylcholine transfer protein)
- BDH1 (3-hydroxybutyrate dehydrogenase 1)
- PLA2G2E (phospholipase A2 group IIE)
- SCGB1A1 (secretoglobin family 1A member 1)
- ARFGAP1 (ARF GTPase activating protein 1)
- LYPLA2 (lysophospholipase 2)
- PITPNM1 (phosphatidylinositol transfer protein membrane associated 1)
- PLA2G1B (phospholipase A2 group IB)
- PITPNM2 (phosphatidylinositol transfer protein membrane associated 2)
- PLD2 (phospholipase D2)
- PITPNM3 (PITPNM family member 3)
- PLA2G4A (phospholipase A2 group IVA)
- PLA2G15 (phospholipase A2 group XV)
- PLA2G2A (phospholipase A2 group IIA)
- LYPLA1 (lysophospholipase 1)
- PLSCR2 (phospholipid scramblase 2)
- PLSCR5 (phospholipid scramblase family member 5)
- ATP8B4 (ATPase phospholipid transporting 8B4 (putative))
- PLA2G4F (phospholipase A2 group IVF)
- PITPNB (phosphatidylinositol transfer protein beta)
- PNPLA6 (patatin like domain 6, lysophospholipase)
- CHPT1 (choline phosphotransferase 1)
